Organism: Danio rerio
Source: Alliance of Genome Resources disease annotations
Evidence codes: IEA electronic annotation

Associated genes (6):
- gdnfa (glial cell derived neurotrophic factor a): marker via orthology, IEA based on GDNF (Hsa)
- appb (amyloid beta precursor protein b): implicated via orthology, IEA based on APP (Hsa)
- appa (amyloid beta precursor protein a): implicated via orthology, IEA based on APP (Hsa)
- ar (androgen receptor): implicated via orthology, IEA based on AR (Hsa), Ar (Rno)
- gdnfb (glial cell derived neurotrophic factor b): marker via orthology, IEA based on GDNF (Hsa)
- psmb1 (proteasome 20S subunit beta 1): implicated via orthology, IEA based on Prosβ6 (Dme)

Disease: Kennedy's disease
A spinal muscular dystrophy that has material basis in an X-linked recessive expansion of CAG triplet repeats (glutamine) in exon 1 of AR gene encoding the androgen receptor.
Identifier: DOID:0060161
Synonyms: KD; Kennedy disease; Kennedys disease; Kennedy spinal and bulbar muscular atrophy; Kennedy Syndrome; SBMA
Parent terms: is a X-linked recessive disease; is a spinal muscular atrophy; is a Nervous System Heredodegenerative Disorders
